Organism: Homo sapiens
Source: Harmonizome dataset GO Biological Process Annotations 2015
Set type: biological process

Genes (32):
ACE ACE2 AGT ANPEP ATP6AP2 BACE2 CGA CMA1 CORIN CPA3 CPE CTSG CTSZ ECE1 ECE2 ENPEP ERO1B FSHB FURIN LHB MME NGF PCSK1 PCSK1N PCSK2
PCSK5 PCSK6 PCSK7 POMC REN SCG5 TSHB

Gene list: peptide hormone processing
The generation of a mature peptide hormone by posttranslational processing of a prohormone. (Gene Ontology, GO_0016486)
Link: http://amigo.geneontology.org/amigo/term/GO:0016486
